folate cycle metabolic pathway
Rattus norvegicus, Rat Genome Database Pathway Ontology annotations

The folate cycle metabolic pathway sums up the uptake and transport of folates, the processing and interconversion reactions of folate compounds. The folate cycle and the folate mediate one-carbon transfer pathways are part of folate metabolism.

Identifier: PW:0001207
Parent terms: part of folate metabolic pathway
Child terms with annotated genes: altered folate cycle metabolic pathway (8)
Evidence codes: ISO sequence orthology; TAS traceable author statement

Genes annotated directly (25):
- Aldh1l1 (aldehyde dehydrogenase 1 family, member L1): ISO PMID:22353665
- Amt (aminomethyltransferase): ISO PMID:20645850
- Dhfr (dihydrofolate reductase): ISO PMID:22108709
- Dld (dihydrolipoamide dehydrogenase): ISO PMID:20645850
- Dmgdh (dimethylglycine dehydrogenase): ISO PMID:20645850
- Folh1 (folate hydrolase 1): ISO PMID:16859665; ISO PMID:20814827
- Folr1 (folate receptor alpha): ISO PMID:22108709
- Folr2 (folate receptor beta): ISO PMID:22108709
- Fpgs (folylpolyglutamate synthase): ISO PMID:16859665
- Gcsh (glycine cleavage system protein H): ISO PMID:20645850
- Ggh (gamma-glutamyl hydrolase): TAS PMID:16859665
- Gldc (glycine decarboxylase): ISO PMID:20645850
- Mthfd1 (methylenetetrahydrofolate dehydrogenase, cyclohydrolase and formyltetrahydrofolate synthetase 1): ISO PMID:22108709
- Mthfd1l (methylenetetrahydrofolate dehydrogenase (NADP+ dependent) 1-like): ISO PMID:22108709
- Mthfd2 (methylenetetrahydrofolate dehydrogenase (NADP+ dependent) 2, methenyltetrahydrofolate cyclohydrolase): ISO PMID:20645850; ISO PMID:22108709
- Mthfd2l (methylenetetrahydrofolate dehydrogenase (NADP+ dependent) 2-like): ISO PMID:22108709
- Mthfr (methylenetetrahydrofolate reductase): ISO PMID:22108709
- Mtr (5-methyltetrahydrofolate-homocysteine methyltransferase): ISO PMID:22108709
- Mtrr (5-methyltetrahydrofolate-homocysteine methyltransferase reductase): ISO PMID:22108709
- Sardh (sarcosine dehydrogenase): ISO PMID:20645850
- Shmt1 (serine hydroxymethyltransferase 1): ISO PMID:22108709
- Shmt2 (serine hydroxymethyltransferase 2): ISO PMID:20645850; ISO PMID:22108709
- Slc19a1 (solute carrier family 19 member 1): ISO PMID:20814827; ISO PMID:22108709
- Slc25a32 (solute carrier family 25 member 32): ISO PMID:22332074
- Slc46a1 (solute carrier family 46 member 1): ISO PMID:20814827; ISO PMID:22108709
